ZNF134 (zinc finger protein 134)
Homo sapiens, ChEA3, ARCHS4 co-expression library

Content: the 300 genes whose expression follows the factor's most closely across public RNA-seq samples

Co-expressed genes (300):
TRIM71, PHC1, L1TD1, CRIPTO, ZFP42, TERF1, USP44, SINHCAF, DNMT3B, VRTN, FNBP1L, CXADR, ABHD12B, AASS, NR6A1, MSH2, LIN28A, NLGN4X, SALL2, SEPHS1, SLC7A3, C13orf42, TRO, SEMA6A, JARID2,
PRDM14, SALL4, KDM5B, CBX5, LRRN1, MTF2, ZIK1, HDAC2, NREP, NASP, ZNF532, G3BP1, DPPA4, QSER1, ZNF93, APELA, TARDBP, HNRNPA1, ZNF649, HHLA1, XRCC5, MSH6, CD24, IDH1, NANOG,
LDHB, VASH2, CCNJ, FDFT1, WNK3, SNRPN, CECR2, CNMD, PHC1P1, JADE1, RBPMS2, WDFY1, SOX11, ZIC3, ZNF281, RO60, TET1, SRSF10, SRP9, SLC16A1, IGF2BP1, HNRNPC, WDHD1, BTF3L4, FZD7,
PSIP1, ZNF300, KLHL7, ADD2, ZSCAN10, WSB1, POU2F1, HMGCR, ZNF738, CHD7, POLR3G, MORF4L1, LIN28B, HMGB3, TUBB, USP9X, BEND4, G3BP2, ACVR2B, BEND3, DHX15, ENAH, ATAT1, HELLS, TP53BP1,
ZIC2, MGAT4B, ANXA11, AKIRIN1, ARID3B, NUDT21, CD151, PCDHB2, AK4, N4BP2, ZNF286A, SEPTIN6, KLHL9, ZNF770, FUBP1, NPM1, ZNF462, RPL23AP27, ANKRD18CP, RFX7, GPC4, INF2, TUBB2B, RSPRY1, PODXL,
COX5BP3, RBM4, MINK1, LRRK1, UGP2, SMARCC1, SDF4, UBLCP1, SUPT16H, PSAT1, ZBTB39, ATXN10, CSE1L, GNB2, IGF2BP3, BCLAF1, CREB1, NUCB1, NLN, ILF2, TSN, KDM6A, ZNF254, PROSER1, PHIP,
PAICS, MAPK6, CHEK1, TOPORS, CRMP1, ZNF260, CILK1, G2E3, TUBA1A, IRAK1, HSDL1, NUP93, ACVR2A, APEX1, FBXO21, NSD1, NUDT11, CYP2S1, TAF7, PTPRG, CLDN6, YTHDF2, ZNF195, DNM2, ELOVL6,
YWHAQ, MYH10, CNTNAP2, GRINA, NUDT10, TUBB2A, EIF3L, ATXN7L3B, FBXL12, NUP160, CPSF6, MEX3C, RUNX1T1, TIA1, UBE2D3, RBM12, CDH2, VN1R76P, RAB1B, LARP4, SKIL, MYO1C, ARMCX2, GIPC1, ZNF850,
NFIC, ZNF551, CENPB, CCT2, SMARCAD1, GULP1, BCL9, CELF1, GPR176, TLN1, ADAM15, SMC3, TCP1, ZIC5, POU5F1, OTX2, EXTL2, ARPC1B, BMPR1A, BPTF, GPBP1, BCAT1, PTAR1, TUNAR, FAM120A,
ZNF92, ANOS1, DVL1, TMEM167A, DLGAP5, TCF4, LRP6, SPIN1, KLHL23, BUB1B, GPATCH2L, HSP90AB1, PTBP2, CDC7, PPAT, ZNF678, MVP, ZNF207, PRKACA, CHMP4B, P4HB, EIF4E, TRAPPC13, DNMT3A, MRPL42,
RHOC, TRA2B, ZNF608, ICE2, RAB5C, TMEM184C, PIEZO1, ROR1, RPS6KA4, RNF4, TLE5, BUB1, SOX4, MAGED4B, ZNF573, ZBTB7B, KIF1C, NANOGP8, FZD3, RCN2, CSRP2, TRIM59, LTBR, SALL1, FRAS1,
GDAP1, MLLT11, STRBP, ZNF721, TGIF2, CAST, GPR19, WDCP, DNA2, CRIPTO3, ESRRA, TEX10, PLXNB2, TENT5B, MDN1, SLC38A10, BICD1, ACADVL, AKT1, PJA1, RASL11B, ZNF146, PARP2, CAPRIN1, ABHD17A
